Organism: Mus musculus
Source: MSigDB 2026.2.Mm, GO biological process

Members (11):
- Ythdf2 (YTH N6-methyladenosine RNA binding protein 2)
- Axdnd1 (axonemal dynein light chain domain containing 1)
- Eif2s3x (eukaryotic translation initiation factor 2, subunit 3, structural gene X-linked)
- Eif2s3y (eukaryotic translation initiation factor 2, subunit 3, structural gene Y-linked)
- Zfp449 (zinc finger protein 449)
- H3f4 (H3.4 histone, cluster member)
- Brip1 (BRCA1 interacting protein C-terminal helicase 1)
- Eif2s2 (eukaryotic translation initiation factor 2 subunit 2 beta)
- Tle6 (transducin-like enhancer of split 6)
- Eif2s1 (eukaryotic translation initiation factor 2, subunit 1 alpha)
- Dicer1 (dicer 1, ribonuclease type III)

Gene list: GOBP_SPERMATOGONIAL_CELL_DIVISION
spermatogonial cell division
Exact source: GO:0007284
